GO term: nucleotide metabolic process
Species: Pseudomonas aeruginosa PAO1
Database: Gene Ontology annotations
Description: The chemical reactions and pathways involving a nucleotide, a nucleoside that is esterified with (ortho)phosphate or an oligophosphate at any hydroxyl group on the glycose moiety; may be mono-, di- or triphosphate; this definition includes cyclic nucleotides (nucleoside cyclic phosphates).
Identifier: GO:0009117
Synonyms: nucleotide metabolism
Parent terms: is a nucleoside phosphate metabolic process
Child terms with annotated genes: purine nucleotide metabolic process (86); pyrimidine nucleotide metabolic process (20); nucleotide biosynthetic process (79); nucleotide catabolic process (16); cyclic nucleotide metabolic process (4); ribonucleotide metabolic process (69); 2'-deoxyribonucleotide metabolic process (8); nicotinamide nucleotide metabolic process (36); flavin adenine dinucleotide metabolic process (1)
Aspect: biological process
Evidence codes: IBA biological aspect of ancestor

Genes annotated directly (2):
- PA4841 (hypothetical protein): involved in, IBA
- PA1306 (HIT family protein): involved in, IBA

Further genes annotated to more specific terms (110):
dut tmk atpD pyrH thyA purU1 purC PA5298 PA3516 PA0141 sth spoT purN purF ribF pykF atpG PA4149 glk pgk pyrB PA4781 PA1345 tktA eno
nrdD fliI purH PA1211 nadD nadA adk purK purD PA3505 zwf mobA pykA apt purE pyrE dgt purB pvdF PA4917 nuh atpB PA1697 purA cysQ
fda pyrQ guaA cmk pncB1 pgl cyaA amn nadB gap PA3043 PA1572 purT cyaB carA PA4949 PA1823 nadE PA3517 PA2428 pncB2 atpC guaB PA5439 pntAA
PA1944 pgi PA3480 atpH ppgL pgm kynU relA pyrD rpiA PA1090 PA4645 purL nadC prs atpF PA0401 pyrG ndk rpe PA2268 atpE purM gmk PA0935
atpA PA3088 tal upp pyrF tpiA purU2 pyrC pntB carB
